GO term: detection of mechanical stimulus involved in sensory perception of pain
Species: Canis lupus familiaris
Database: Gene Ontology annotations
Description: The series of events involved in the perception of pain in which a mechanical stimulus is received and converted into a molecular signal.
Identifier: GO:0050966
Synonyms: perception of pain, detection of mechanical stimulus; perception of pain, sensory detection of mechanical stimulus; perception of pain, sensory transduction of mechanical stimulus; sensory detection of mechanical stimulus during perception of pain; sensory transduction of mechanical stimulus during perception of pain
Parent terms: is a detection of mechanical stimulus involved in sensory perception; part of sensory perception of pain
Aspect: biological process
Evidence codes: IEA electronic annotation

Genes annotated directly (3):
- KCNA1 (potassium voltage-gated channel subfamily A member 1): involved in, IEA
- SCN11A (sodium voltage-gated channel alpha subunit 11): involved in, IEA
- SCN1A (sodium voltage-gated channel alpha subunit 1): involved in, IEA
